Elf3 (E74-like factor 3)
Mus musculus, TFLink, small-scale evidence

Targets (6):
- Acvr1 (activin A receptor, type 1): inferred by curator [TRRUST]; PMID 10644990, 29087512
- Angpt1 (angiopoietin 1): inferred by curator [TRRUST]; PMID 29087512, 14715662
- Tgfb1 (transforming growth factor, beta 1): inferred by curator [TRRUST]; PMID 10644990, 29087512
- Tgfbr2 (transforming growth factor, beta receptor II): inferred by curator [TRRUST]; PMID 29087512, 14976186, 20079749, 20054123
- Tlr11 (toll-like receptor 11): inferred by curator [TRRUST]; PMID 29087512, 19801549
- Tlr12 (toll-like receptor 12): inferred by curator [TRRUST]; PMID 29087512, 19801549
